Organism: Homo sapiens
Source: Enrichr library Rummagene transcription factors
Set type: gene sets mined from supplementary tables of open-access papers
Resource: https://rummagene.com/

Genes (107):
ACTR3, AGO4, ALOX5, ARAP1, ARHGAP27, ARHGAP30, ARID3A, ATOSB, ATP6V1A, C1RL, CAP1, CAPZA2, CDC42, CHST15, CMTM6, CPQ, CSF2RA, CSF3R, CYB5R4, DEDD, DOK3, ECE1, FMNL1, GLT1D1, GMIP,
GNAI2, GRB2, HCK, HCLS1, IGSF6, IL17RA, KIF13A, LAMP2, LASP1, LAT2, LCP1, LILRA1, LILRA2, LILRA3, LILRA4, LILRA6, LILRB1, LILRB2, LILRB5, LRRC25, LSP1, LYN, MAP3K11, MARK2, MBOAT7,
MCU, MOB3A, MTMR3, MYO1F, NCF2, NFAM1, NPL, NRDC, NUMB, OSBPL11, PACSIN2, PAK2, PFKFB4, PICALM, PPP1R18, PPP3R1, PRKCD, PSEN1, PTAFR, PTPN6, RAB11A, RAB31, RAB5C, RAB7A, RARA,
RASGRP4, RASSF2, RBM47, RBPJ, RCOR1, RGS19, RTN3, SH3KBP1, SIRPA, SLC43A2, SLCO3A1, SNAP23, SPI1, SUSD6, TBL1X, TBL1Y, TCIRG1, TFE3, TMBIM6, TMEM127, TXNRD1, UBE2R2, VASP, VAV1, VDR,
VSIR, WAS, WBP1L, WWP2, ZBTB7B, ZFAND3, ZNF467

Set: PMC4580625-pone.0138726.s006.xlsx-Immune Molecular modules-ZBTB7B Mod ZBTB7B
Study: PMC4580625
